skeletal muscle myosin thick filament assembly
Rattus norvegicus, Gene Ontology annotations

The aggregation, arrangement and bonding together of proteins to form the myosin-based thick filaments of myofibrils in skeletal muscle.

Identifier: GO:0030241
Parent terms: is a striated muscle myosin thick filament assembly; part of skeletal myofibril assembly
Aspect: biological process
Evidence codes: ISO sequence orthology

Genes annotated directly (2):
- Tcap (titin-cap): involved in, ISO
- Ttn (titin): involved in, ISO
